# COBL

Organism: Homo sapiens
Source: Enrichr library huMAP
Set type: proteins that physically interact with the named protein or belong to its complex
Resource: http://proteincomplexes.org/

Genes (9):
CORO1C MYO5C SPTBN1 ABLIM1 MYO5B NEXN PPP1CB MISP PACSIN3
